Organism: Caenorhabditis elegans
Source: UniBind robust binding sites (part 2 of 2)
Method: ChIP-seq peaks with a well-placed motif match, within 500 bases of a transcription start site

Genes with a site, most supported first, continued:
R07G3.11, R07G3.12, R07G3.16, lin-26, lir-1, mthf-1, srlf-1, T05A6.12, cki-2, mir-57, T09A5.17, T09A5.19, ZK669.2, T05H10.4, ufd-2, gpcp-2, K02C4.5, ltd-1, K02C4.7, K02C4.9, K02C4.10, C41C4.14, M110.3, C26D10.8, fdgt-2,
taap-1, gbh-2, F54C9.9, linc-120, C34C6.3, F07H5.5, agxt-1, oac-46, B0457.17, T21B10.4, set-17, F37B12.5, F37B12.9, F37B12.7, F37B12.8, rpl-32, dnj-23, 21ur-13301, W07A12.4, T23G7.2, gst-13, aqp-2, C01G6.13, C01G6.9, kin-16,
F35H8.1, F35H8.2, ugt-58, taf-8, Y53C12B.8, 21ur-11344, aakg-5, nlt-1, lact-2, pax-3, 21ur-14788, C07E3.13, C07E3.16, C07E3.15, T09F3.4, F59B10.9, rpb-6, rsp-7, snu-13, M28.13, npp-19, M106.3, mir-2216, cap-2, gmps-1,
gst-5, R03D7.9, R03D7.12, R03D7.14, C09D8.15, ram-2, F33A8.11, sdhd-1, ilkp-1, C09H10.5, lsm-1, rps-9, K07C10.t1, K07C10.5, F37H8.11, rpn-9, T06D8.9, C47G2.19, C47G2.22, C47G2.4, C47G2.6, shn-1, C05D12.10, metl-1, ngat-1,
B0334.16, dnj-13, F54D5.18, F54D5.22, F07A11.9, F07A11.13, F07A11.14, din-1, F07A11.10, F07A11.15, 21ur-14663, ghi-1, rpn-12, rad-23, trr-1, C47D12.2, F13D12.3, alh-8, F44E5.14, mfsc-1, clh-1, pqn-87, Y57A10A.37, Y57A10A.38, Y57A10A.39,
daf-22, tag-281, col-85, T21B4.t1, T21B4.18, T21B4.19, mir-77, srh-70, T21B4.20, Y38E10A.22, Y38E10A.t1, Y38E10A.31, vps-2, tiar-2, spig-16, sup-6, F58G1.11, F58G1.12, Y38F1A.11, F18A11.8, F18A11.10, F18A11.11, F42G4.9, F42G4.6, Y81G3A.1,
gcn-2, Y81G3A.4, hpr-17, F32A11.1, Y48C3A.20, Y48C3A.25, pqn-27, csc-1, fbxc-23, gst-20, rpoa-1, F08G2.10, F08G2.15, cup-14, ndub-8, Y39G8B.1, F01D5.12, F01D5.14, W03H9.2, bop-1, mes-2, nurf-1, smg-8, pugs-2, F19H8.7,
hhat-1, glna-1, osta-3, rpl-37.1, cdh-7, Y53F4B.9, Y53F4B.11, attf-3, mrpl-40, F54C4.4, gei-4, nlp-32, unc-45, pat-12, 21ur-13981, cyn-6, ceeh-1, arx-4, zer-1, rab-18, kbp-4, Y82E9BR.3, Y82E9BR.27, Y82E9BR.30, gcn-1,
mir-229, ppm-1.D, Y54F10BM.13, zmp-2, pho-9, 21ur-15373, Y71H2AM.6, H05C05.4, linc-143, daf-2, H06I04.11, H06I04.12, H06I04.13, H06I04.3, Y53G8B.1, gei-1, F45H7.12, 21ur-12980, pitp-1, ptp-1, rilp-1, C32A3.5, C14B1.3, lec-4, acy-3,
T24A11.7, T24A11.8, T24A11.5, mtm-3, toh-1, tir-1, F37A8.7, snpc-3.4, dnj-16, sup-26, tag-131, cdk-12, lcmt-1, ndg-4, rps-3A, F56F3.10, F56F3.11, F25F2.4, M88.10, idhg-1, T23F11.8, T23F11.9, fbxl-2, B0393.9, rpb-8,
C27F2.9, pcf-11, linc-2, srpr-2.2, R144.16, txbp-3, alh-1, F54D8.6, gars-1, thoc-5, dhs-9, F48E8.8, R02F2.1, F09F7.5, F09F7.6, hach-1, nmad-1, madf-11, C05D2.14, C05D2.12, C05D2.13, rpl-23, arf-1, dnpp-1, F01F1.3,
F01F1.11, F25B5.8, F25B5.9, frm-2, T04C9.10, mvk-1, hmg-1.2, C56G2.20, nas-4, mel-32, pole-3, F23F12.12, R05H11.2, R05H11.4, ten-1, C06E8.5, ogt-1, F37C12.10, F37C12.21, prps-1, R151.1, R151.14, ndus-8, psd-1, C07H6.15,
C07H6.17, C07H6.14, R13A5.7, lpd-7, rpl-9, R13A5.16, cup-5, fbn-1, T04A6.7, ZK783.7, ran-2, 21ur-11860, let-754, aco-2, C02F5.14, mrps-9, F10E9.18, F10E9.20, F10E9.21, F10E9.22, unc-116, rfp-1, R05D3.8, cec-1, F42H10.15,
F42H10.9, C02D5.2, gpr-1, polk-1, F22B7.9, sup-5, B0523.6, B0303.4, vps-33.1, pdhk-2, mtss-1, F54F2.13, famh-136, ZK637.14, ZK643.2, ZK643.5, pde-2, R107.9, R107.10, R107.11, nac-2, R107.5, ZK507.t1, saeg-2, ufc-1,
C40H1.11, C40H1.12, C40H1.13, pir-2, spk-1, ced-7, hlh-11, ugt-60, T05G5.1, usp-46, lin-52, K11H3.t1, K11H3.t2, K11H3.9, K11H3.11, F40F12.9, ttr-2, mog-1, K03H1.19, K08E5.12, mua-3, K08E5.11, hat-1, atx-2, D2045.10,
Y45F3A.1, epg-6, Y39A1A.10, linc-109, dkc-1, K01G5.11, K01G5.12, Y48A6B.3, fipr-17, W09D6.t1, W09D6.t2, W09D6.10, pola-1, obr-1, teg-1, mcm-10, T28D6.t1, T28D6.t2, T28D6.11, gtnt-51, Y66D12A.24, Y41C4A.12, Y41C4A.25, mrt-2, mif-1,
pifk-1A, glel-1, pph-4.1, Y75B8A.31, ani-1, sql-1, Y111B2A.32, Y111B2A.33, gldi-8, pqn-80, tpst-1, agmo-1, frg-1, Y39E4B.6, F56A8.9, pgm-2, dnj-17, qdpr-1, F11F1.1, exo-1, kel-3, ZK525.5, ZK525.8, 21ur-14211, tyr-2,
cutl-24, Y38C1AA.16, mir-269, sma-10, nog-1, T07A9.15, mrpl-55, Y55F3BR.15, Y55F3BR.18, Y55F3BR.19, lem-4, W09G12.10, hxk-3, Y41D4B.14, nhr-87, rps-28, epic-2, col-109, cpsf-1, vamp-7, nprt-1, Y54G2A.58, dib-1, Y54G2A.67, zip-11,
hrpa-1, grd-13, F58E2.4, unc-33, M57.3, ZC416.9, madf-9, bris-1, hlh-30, pcn-1, 21ur-14085, R08C7.12, M01H9.3, sar-1, ZK180.5, ZK180.18, ZK185.3, F28E10.1, jmjd-1.2, F29B9.11, bus-4, timm-17B.1, cyc-2.1, rpl-18A, Y17G9B.5,
eor-1, eif-1.A, H06H21.37, 21ur-7215, C02B10.73, 21ur-778, 21ur-15620, 21ur-9336, 21ur-4804, 21ur-12303, 21ur-8784, 21ur-7532, sls-2.17, 21ur-8976, Y4C6B.t1, 21ur-5279, Y4C6B.98, 21ur-13714, B0273.114, 21ur-9840, 21ur-7222, 21ur-11124, linc-50, 21ur-3446, 21ur-14540,
21ur-2239, 21ur-1663, 21ur-1357, 21ur-3341, 21ur-10734, 21ur-6602, fkh-7, 21ur-3187, 21ur-8481, T19E7.26, T19E7.27, T19E7.6, 21ur-10371, 21ur-1247, C55C3.1, 21ur-1539, 21ur-8278, 21ur-5851, 21ur-14383, H35B03.2, 21ur-10289, 21ur-79, 21ur-6341, 21ur-11235, 21ur-11206,
C10G6.53, C31H1.98, 21ur-1908, 21ur-13594, 21ur-11900, mcu-1, rps-25, 21ur-3836, 21ur-664, 21ur-3043, 21ur-184, 21ur-15190, pqn-22, 21ur-4315, 21ur-11228, ugt-20, 21ur-4109, 21ur-11431, 21ur-9826, 21ur-7661, cpi-1, 21ur-6515, H10D12.2, bli-6, hrpf-2,
21ur-9986, 21ur-7985, Y73B6BL.t1, 21ur-13268, Y73B6BL.283, 21ur-8113, 21ur-12293, gtnt-2, 21ur-10331, try-3, C43G2.t1, C43G2.30, 21ur-6496, C43G2.25, C43G2.26, C43G2.27, hil-7, C01B10.45, C01B10.48, H34C03.18, 21ur-15238, dyci-1, C17H12.34, 21ur-7170, C05B10.18,
C05B10.20, T05A12.7, T05A12.3, T05A12.4, cogc-2, nhr-105, 21ur-10311, rps-4, cest-10, cap-1, rps-8, Y40C5A.15, mob-3, B0496.1, his-59, his-60, R05G6.5, vdac-1, dif-1, ima-3, clec-180, nol-10, cec-5, plp-1, C08G9.10,
C08G9.9, F33D4.4, tag-322, C06A6.4, ntl-4, npp-27, Y42H9B.9, 21ur-14765, nhr-258, sax-7, C07G1.10, hgrs-1, C07G1.14, nhr-66, C28C12.1, mes-6, tag-77, Y59H11AR.4, cyp-33E1, 21ur-14779, sru-35, col-3, col-117, npp-23, D1046.10,
D1046.16, cfim-2, D1046.t1, D1046.6, D1046.11, D1046.13, C53B4.3, C53D6.6, C53D6.7, Y11D7A.5, T20D3.14, cpin-1, 21ur-15550, nhr-34, 21ur-8796, fat-3, col-123, catp-6, W08D2.12, K07F5.21, F25H8.18, gon-1, T13H10.12, T13H10.14, T13H10.7,
T13H10.16, mam-2, C47E12.17, C47E12.16, C47E12.18, uba-1, col-2, ndc-80, 21ur-14295, col-124, qns-1, F01G10.9, Y43C5A.3, C02F4.10, C43F9.14, efn-2, C43F9.18, pept-2, hars-1, T11G6.2, Y43E12A.6, M7.15, C08F8.14, cpt-2, mep-1,
M04B2.11, M04B2.13, F12F6.11, F12F6.17, sec-24.1, F12F6.13, F12F6.14, Y24F12A.1, ragc-1, F58B3.6, ZK792.1, ZK809.10, mob-1, fat-6, nhx-9, slc-5A12, sqst-1, F11A10.9, B0001.11, B0001.3, 21ur-15547, F35G2.20, F35G2.12, ufd-1, ZC518.8,
ZC518.6, F08G5.10, F08G5.12, ark-1, mir-265, 21ur-15145, T23F6.5, F07C6.8, C39E9.8, lin-54, rpl-12, unc-26, Y62E10A.13, 21ur-168, 21ur-7831, T23G4.2, 21ur-3987, 21ur-5024, 21ur-2099, 21ur-509, 21ur-1580, 21ur-1591, 21ur-8030, 21ur-13533, 21ur-6526,
Y45F10D.7, sas-6, 21ur-5262, 21ur-2090, 21ur-3615, 21ur-3533, 21ur-14119, rpl-29, lin-66, Y37A1A.3, 21ur-6497, 21ur-12559, 21ur-926, 21ur-558, 21ur-4180, Y37A1A.4, 21ur-5176, 21ur-11658, 21ur-14948, Y37A1B.330, Y37A1B.331, Y37A1B.332, Y37A1B.333, Y37A1B.336, Y37A1B.337,
21ur-5714, 21ur-2586, 21ur-8079, 21ur-14523, 21ur-3971, 21ur-5238, 21ur-11953, Y57G11A.4, 21ur-2353, 21ur-1096, 21ur-9221, 21ur-865, 21ur-12748, 21ur-2459, 21ur-11734, 21ur-5138, 21ur-723, 21ur-8350, 21ur-13120, 21ur-2762, 21ur-2510, 21ur-14307, 21ur-5671, 21ur-234, 21ur-945,
21ur-538, 21ur-2885, 21ur-10122, 21ur-10934, 21ur-4400, 21ur-5183, 21ur-9149, 21ur-11769, 21ur-12802, 21ur-10005, 21ur-11593, 21ur-10740, 21ur-12310, 21ur-11049, Y57G11C.3, mrps-7, sec-61.A, 21ur-2302, 21ur-3290, 21ur-3747, 21ur-13363, 21ur-7247, 21ur-1480, 21ur-1763, 21ur-7637,
21ur-12915, 21ur-6731, fcd-2, Y73F8A.12, Y73F8A.13, 21ur-12504, 21ur-4781, 21ur-15040, 21ur-14436, 21ur-7689, 21ur-404, 21ur-12537, 21ur-5661, 21ur-7379, 21ur-10890, 21ur-8889, 21ur-10547, 21ur-4785, 21ur-3785, 21ur-8973, 21ur-10638, 21ur-8271, 21ur-9245, Y105C5A.1268, Y105C5A.1272,
21ur-4510, 21ur-4223, 21ur-5765, 21ur-11299, 21ur-11922, 21ur-5, 21ur-1041, 21ur-12666, 21ur-8590, 21ur-6997, 21ur-5044, 21ur-13698, 21ur-9604, 21ur-9427, 21ur-15154, 21ur-3369, 21ur-189, 21ur-4440, 21ur-4102, 21ur-2485, 21ur-10901, 21ur-14482, Y65A5A.t1, Y65A5A.27, Y43D4A.5,
Y43D4A.t1, 21ur-15283, 21ur-7562, 21ur-8851, ceh-88, C49C3.6, F11E6.20, B0348.10, W03F9.2, sftb-2, W03F9.4, H25P19.1, srh-2, sti-1, trm-2A, cpr-5, cpr-8, T21H3.5, T21H3.6, wrb-1, Y50D4A.4, unc-60, F53E2.2, dhs-13, Y32G9B.1,
T10B5.3, knl-3, C45H4.13, 21ur-15659, nhr-56, cyp-33C7, nhr-182, nhr-59, thum-1, arrd-20, arrd-22, rips-1, nlp-30, nlp-29, grl-5, Y47D7A.13, sut-2, F41F3.3, F41F3.8, ugt-61, K11D12.11, K11D12.8, mlk-1, Y58A7A.1, Y58A7A.2,
C10G8.8, grl-1, pas-6, F25B4.4, hmgs-1, F25B4.7, clec-1, F25B4.12, pgph-3, mir-253, F44E7.5, F44E7.13, F44E7.15, ZC250.4, ZC250.9, let-418, F26F12.3, F26F12.11, F26F12.13, F26F12.19, F26F12.20, anr-23, dhs-16, 21ur-12141, aps-1,
rpt-2, F29G9.10, seip-1, R01B10.7, crt-1, Y38A10A.8, Y38A10A.10, F17A9.4, W06H8.15, dmd-7, K08B12.6, K08B12.8, F31F7.1, T28C12.15, F13H6.11, F13H6.15, F13H6.19, alh-4, ZK40.3, ZK40.4, ZK40.5, K04A8.16, K04A8.17, hcp-1, W02F12.4,
hpo-8, T15B7.15, K11C4.12, nhr-139, nhr-42, C03G6.17, srp-6, C50E3.5, F19F10.11, Y97E10C.1, grl-10, xpo-1, txt-5, C37C3.9, anr-36, C37C3.16, C37C3.18, nipi-4, F40A3.2, F26D11.2, clec-217, natb-1, Y97E10AL.5, F43H9.3, F43H9.4,
F43H9.5, ZC513.7, spr-1, snap-1, srp-7, C16D9.11, C16D9.10, C16D9.13, asp-12, sel-9, tmd-2, C08D8.4, K11D5.2, pxn-1, F41E6.12, atg-18, C01B7.10, H14N18.6, T19A5.7, T19A5.8, nhr-143, spl-2, col-144, col-10, C24B5.4,
K07B1.4, E02C12.12, F36D4.11, H24G06.2, haao-1, C50F4.8, his-35, his-41, his-37, K09G1.1, T06E4.5, col-147, T06E4.17, drap-1, F40F9.14, F40F9.15, F46B6.6, clp-9, C50H2.16, ruvb-1, tofu-1, uda-1, K08H10.13, T06E8.6, R04B5.5,
C08B6.10, ZK856.11, ZK856.16, ZK856.19, fubl-1, C12D8.25, K07C5.13, F22E12.9, F22E12.10, F22E12.12, C35A5.6, F25D1.10, F25D1.11, F32G8.11, best-14, F32G8.12, pph-1, T28B11.4, T28B11.17, T28B11.18, T28B11.7, T28B11.22, T28B11.13, T28B11.24, T28B11.5,
irld-6, F28H7.8, saeg-1, 21ur-12286, F53H10.4, F32D8.7, T04C12.11, T04C12.8, act-2, T04C12.18, T04C12.23, T04C12.24, T04C12.28, T04C12.19, Y42A5A.1, mboa-2, cnc-10, K10D6.20, K10D6.23, T19B10.2, T19B10.15, T19B10.5, F55C10.9, F55C10.10, dhs-19,
C55A6.12, F38B7.3, F38B7.17, nhr-101, pms-2, F46F3.3, F46F3.9, ape-1, W05E10.21, F55A11.7, pyc-1, R13H4.11, R13H4.13, adh-1, sma-1, K12G11.9, K12G11.11, F58H1.16, pqn-53, nhr-208, nhr-136, lhpp-1, C13C4.12, ogdh-2, ZK836.15,
rad-50, T04H1.11, F55C5.12, R04F11.2, R04F11.5, F28C1.1, F28C1.12, F28C1.14, W04D2.7, W04D2.14, T28H10.2, lgmn-1, F45D3.7, F45D3.16, F45D3.10, F45D3.12, ccch-3, W05B10.8, dhs-21, xbx-9, C15C8.4, C15C8.5, C15C8.11, C15C8.8, fkb-4,
ZC443.8, T07F10.3, T07F10.10, T07F10.12, R90.6, R90.7, T16G1.18, R186.11, F15B9.12, F15B9.13, C34B4.2, C34B4.10, C34B4.13, acly-2, noca-1, C50B6.9, F32H5.3, ifbp-1, Y2H9A.4, frm-10, gut-2, eea-1, F53F4.4, F53F4.22, F53F4.24,
lpin-1, H37A05.6, rde-12, tag-65, ccz-1, zipt-9, spi-4, twk-32, sel-10, AH10.7, AH10.9, F47B8.3, F47B8.8, cept-2, cyn-1, mir-241, F56A12.8, C53A5.13, slc-25A29, unc-112, Y50E8A.20, zmp-4, F02D8.4, T01C3.13, obr-2,
F14H8.t1, F14H8.10, rap-2, nhr-151, rpl-38, F21A3.3, F21A3.t1, F21A3.9, T06C12.16, ZK285.2, cth-1, rabr-4, F13A7.14, cpl-1, efl-1, dcar-1, E01B7.2, Y59A8B.24, C08E8.12, C08E8.15, nhr-95, Y39B6A.t7, Y43F8C.3, F53H2.3, rpl-8,
calf-1, B0250.15, Y38H6C.16, mlt-11, F53F8.t1, F53F8.10, Y44A6C.1, ipla-3, num-1, amx-3, acs-12, M02E1.1, sor-3, C04E7.t1, C04E7.7, hrg-11.4, B0310.2, B0310.8, lgc-32, T04G9.4, T04G9.8, attf-5, F39H12.5, F56F10.9, pifk-1B,
ncs-3, T13G4.4, zfp-3, anr-49, igcm-4, Y102A11A.14, Y102A11A.16, txdc-12.2, lsy-2, F48B9.10, peb-1, T14F9.16, T14F9.20, T14F9.22, T14F9.t1, T14F9.13, T14F9.2, vha-15, T10H10.6, hum-6, mir-73, dhhc-9, trpp-12, C43H6.12, mir-82,
gid-2, R04B3.1, F52H2.t1, F52H2.11, F52H2.14, F52H2.5, T03G6.t1, immt-1, T14G11.6, T14G11.1, igcm-3, C14A11.13, C14A11.14, kin-29, F53B3.8, F52B10.3, F52B10.11, F52B10.14, F52B10.16, Y41G9A.5, Y41G9A.10, mir-34, sec-3, ztf-13, gpd-2,
F28B4.7, F40F4.7, F11D5.10, F11D5.13, ZK377.8, ckc-1, F35A5.8, T22B2.10, T22B2.11, adt-3, T19D2.9, lin-18, hrg-1, mop-25.1, spia-1, F09F9.12, nck-1, ZK470.7, vha-12, W01H2.8, C52B9.15, C52B9.17, dpy-23, R160.8, dgk-2,
F46H6.8, spr-3, C07A12.11, C07A12.18, amt-1, spat-3, T13H2.7, T13H2.9, C46C11.5, dnj-14, glit-1, DL2.1, DL2.2, act-4, M03F4.12, M03F4.13, sek-3, ZC449.2, ZC449.t1, ZC449.10, Y64H9A.2, C24H10.3, cal-5, C42D8.t1, C42D8.14,
C42D8.15, tbc-7, C31H2.12, mtm-5, Y34B4A.10, Y34B4A.14, C26B9.9, C25F6.18, C25F6.19, C25F6.22, C25F6.11, C25F6.26, soc-3, F14D12.11, T22B7.4, T22B7.7, T22B7.14, T22B7.16, T22B7.22, W01C8.5, W01C8.13, W01C8.10, C54H2.10, C54H2.11, F13D11.7,
F13D11.9, F13D11.13, F13D11.22, F13D11.14, C09B8.8, C09B8.18, C15H9.13, T13C5.7, daf-9, T13C5.6, C14F11.14, C14F11.9, C14F11.25, hsp-43, C14F11.11, C14F11.20, got-2.2, C14F11.15, C14F11.30, W05H9.3, T10E10.11, col-167, fah-1, pept-1, K04E7.4,
F22A3.9, K11G12.6, R03E9.7, R03E9.10, R03E9.8, C16E9.1, C16E9.23, ZK867.12, F46H5.3, F46H5.2, 21ur-14279, ttr-30, C07D8.6, coh-1, uggt-1, vps-52, F08C6.8, F08C6.13, F08C6.17, F27D9.12, F27D9.13, F27D9.7, ZK154.8, eef-1A.2, R03G5.8,
21ur-13424, F45E1.4, F45E1.12, C34D10.1, 21ur-14097, dao-3, C02B8.6, K02A6.3, cutl-29, sec-16A.2, F41D9.t1, F41D9.t2, F41D9.15, F41D9.10, F41D9.13, tag-123, F08F1.15, F08F1.20, F16F9.7, T01B10.12, T01B10.11, F18E9.11, C28G1.2, sec-15, C28G1.t1,
C28G1.8, C28G1.9, C06E2.14, F47E1.8, F47E1.16, C35B8.3, oga-1, C23F12.7, B0272.3, ZK899.1, ZK899.11, F49E2.5, F15G9.t1, F15G9.t2, F15G9.8, F15G9.9, 21ur-12348, R07B1.5, phf-34, F21G4.5, nas-37, ZC506.1, F19C6.9, F19C6.11, unc-115,
ncs-4, C07A4.4, C07A4.7, nucb-1, C14H10.2, cnc-8, acl-5, cdk-11.2, vab-3, F14F3.11, F59F5.9, M79.11, M79.14, M79.13, T05A10.8, sma-9, F47B10.5, suca-1, F47B10.12, F47B10.11, F47B10.8, dgn-1, K09C8.7, pxn-2, ver-3,
F58A3.3, F58A3.6, ldb-1, lpr-6, lpr-5, W04G3.15, W02H3.t1, grd-1, C34F6.16, hst-2, C03A3.7, F08G12.5, F46C3.9, C35C5.8, C35C5.9, selt-1.1, frm-3, C35C5.13, C35C5.20, F52D10.8, T04F8.t1, T04F8.15, T04F8.12, T04F8.14, C44C10.9,
D1053.4, gst-42, D1053.2, mir-239.2, C34E11.9, C34E11.20, F55G7.1, C49F5.9, sams-1, W06B3.6, W03G11.12, col-181, F57G12.2, F57G12.5, F57G12.15, F57G12.8, F57G12.10, C23H4.6, T24D3.2, T18D3.t1, C02B4.6, C02B4.9, C02B4.11, nhr-27, C52G5.2,
C52G5.t1, T14G8.5, K02A4.8, K02A4.t1, K02A4.t2, K02A4.4, K02A4.9, C34E7.3, gmap-3, F11C1.11, F11C1.16, C53C7.t1, C53C7.t2, 21ur-15153, F17H10.7, F48C11.5, F48C11.6, skr-21, nhr-32, F46G10.2, sir-2.2, 21ur-14870, F02C12.3, F02C12.7, H06A10.1,
cdk-4, R01E6.19, cah-4, C40C9.t1, C40C9.6, C04A11.6, C04A11.t1, C04A11.8, gck-4, F55F3.t1, F55F3.8, ekl-5, rte-1, C04C11.8, F28H6.7, F28H6.t1, F28H6.9, F28H6.6, K04G11.8, gfi-3, his-24, M163.19, M163.1, M163.17, linc-54,
H01A20.3, H01A20.2, H01A20.5, H01A20.4, C44H4.12, eor-2, F54E4.11, F54E4.14, F40E10.8, F40E10.10, F33C8.9, C05G5.1, let-7, sucl-1, F42D1.8, F42D1.11, atf-4, T04C10.11, mbk-1, C27C12.1, C27C12.4, F31F6.9, F31F6.13, ergi-2, H40L08.2,
H40L08.6, H40L08.7, H40L08.8, mlt-9, F09B12.8, ucr-2.2, col-41, H03A11.12, H03A11.9, H03A11.10, F46F2.3, C02D4.6, C02D4.7, Y15E3A.8, Y15E3A.13, C33A11.2, svh-5, F47C8.7, H13N06.8, H13N06.9, H13N06.10, olrn-1, C02C6.4, lron-3, ent-2,
rab-14, K09E9.4, K09E9.9, serp-1.1, linc-7, nhx-1, VB0395L.1, mir-84, B0395.8, B0395.9, F09C8.4, R11.t1, mua-6, W10G6.5, K08B5.1, C06G1.t1, T01C8.9, T20F7.1, dbd-20, T08G2.7, acdh-7, T25G12.15, T25G12.3, osm-11, F11C7.9,
linc-48, nhr-1, T23E7.6

Transcription factor: blmp-1 (B lymphocyte-induced maturation protein 1 homolog)
